Organism: Homo sapiens
Source: Enrichr library Jensen COMPARTMENTS
Set type: proteins located in a subcellular compartment
Resource: http://compartments.jensenlab.org/

Genes (52):
APOL1, ARPP21, ARRB1, ATP12A, ATP4A, ATP5F1E, ATP5PF, AVPR2, BFSP2, BMPR2, CCL13, CD1A, CD1B, CD1C, CDSN, CLPP, CNTN3, COL2A1, CRHR1, CRYZ, CTU1, CXXC5, CYC1, CYP24A1, CYP26A1,
DECR1, DHX9, EPHA2, FAAH, FDFT1, FDXR, FES, FIG4, GPR152, HLA-C, IL19, MT-CYB, MT-TV, NAAA, NECTIN1, PIGN, PNPT1, RAD21, RNY1, SLBP, SLC12A2, SLC26A2, SPX, TP53INP1, TYRP1,
UQCRFS1, YME1L1

Gene set: Cytochrome b6f complex
